Set: Submucosal Gland Secretory (id:570)
Species: Homo sapiens
Database: Enrichr library HuBMAP ASCT plus B augmented w RNAseq Coexpression
Set type: marker genes of a cell type
Resource: https://hubmapconsortium.github.io/ccf-asct-reporter/

Genes (99):
- AGR2 (anterior gradient 2, protein disulphide isomerase family member)
- AGR3 (anterior gradient 3, protein disulphide isomerase family member)
- AP1M2 (adaptor related protein complex 1 subunit mu 2)
- ARHGEF38 (Rho guanine nucleotide exchange factor 38)
- ATP2C2 (ATPase secretory pathway Ca2+ transporting 2)
- B3GNT3 (UDP-GlcNAc:betaGal beta-1,3-N-acetylglucosaminyltransferase 3)
- BICDL2 (BICD family like cargo adaptor 2)
- BPIFB1 (BPI fold containing family B member 1)
- C1orf210 (chromosome 1 open reading frame 210)
- C9orf152 (chromosome 9 open reading frame 152)
- CAPN13 (calpain 13)
- CAPN8 (calpain 8)
- CAPN9 (calpain 9)
- CDH1 (cadherin 1)
- CEACAM5 (CEA cell adhesion molecule 5)
- CEACAM6 (CEA cell adhesion molecule 6)
- CEACAM7 (CEA cell adhesion molecule 7)
- CLDN3 (claudin 3)
- CLDN4 (claudin 4)
- CLDN7 (claudin 7)
- CXCL17 (C-X-C motif chemokine ligand 17)
- EHF (ETS homologous factor)
- ELF3 (E74 like ETS transcription factor 3)
- ENTPD8 (ectonucleoside triphosphate diphosphohydrolase 8)
- EPCAM (epithelial cell adhesion molecule)
- EPN3 (epsin 3)
- EPS8L3 (EPS8 signaling adaptor L3)
- ERBB3 (erb-b2 receptor tyrosine kinase 3)
- ERN2 (endoplasmic reticulum to nucleus signaling 2)
- ESRP1 (epithelial splicing regulatory protein 1)
- EVPL (envoplakin)
- FA2H (fatty acid 2-hydroxylase)
- FAM3D (FAM3 metabolism regulating signaling molecule D)
- FOXA1 (forkhead box A1)
- FUT2 (fucosyltransferase 2 (H blood group))
- FUT3 (fucosyltransferase 3 (Lewis blood group))
- FXYD3 (FXYD domain containing ion transport regulator 3)
- GPX2 (glutathione peroxidase 2)
- GRHL2 (grainyhead like transcription factor 2)
- KPNA7 (karyopherin subunit alpha 7)
- KRT19 (keratin 19)
- KRT8 (keratin 8)
- LIPH (lipase H)
- MISP (mitotic spindle positioning)
- MLPH (melanophilin)
- MS4A8 (membrane spanning 4-domains A8)
- MSMB (microseminoprotein beta)
- MST1R (macrophage stimulating 1 receptor)
- MUC1 (mucin 1, cell surface associated)
- MUC13 (mucin 13, cell surface associated)
- MUC2 (mucin 2, oligomeric mucus/gel-forming)
- MUC4 (mucin 4, cell surface associated)
- MUC5AC (mucin 5AC, oligomeric mucus/gel-forming)
- MUC5B (mucin 5B, oligomeric mucus/gel-forming)
- MYH14 (myosin heavy chain 14)
- MYO5C (myosin VC)
- OVOL2 (ovo like zinc finger 2)
- PIGR (polymeric immunoglobulin receptor)
- PKP3 (plakophilin 3)
- PLEKHS1 (pleckstrin homology domain containing S1)
- PLPP2 (phospholipid phosphatase 2)
- POF1B (POF1B actin binding protein)
- PROM2 (prominin 2)
- PRR15 (proline rich 15)
- PRR15L (proline rich 15 like)
- PRSS22 (serine protease 22)
- PRSS8 (serine protease 8)
- PSCA (prostate stem cell antigen)
- PTK6 (protein tyrosine kinase 6)
- RAB25 (RAB25, member RAS oncogene family)
- RBBP8NL (RBBP8 N-terminal like)
- S100A14 (S100 calcium binding protein A14)
- SACK1E (scaffolding CK1 anchoring protein E)
- SCGB2A1 (secretoglobin family 2A member 1)
- SCNN1A (sodium channel epithelial 1 subunit alpha)
- SDR16C5 (short chain dehydrogenase/reductase family 16C member 5)
- SLC44A4 (solute carrier family 44 member 4)
- SLC52A3 (solute carrier family 52 member 3)
- SLC6A14 (solute carrier family 6 member 14)
- SMIM22 (small integral membrane protein 22)
- SPACA4 (sperm acrosome associated 4)
- SPDEF (SAM pointed domain containing ETS transcription factor)
- ST6GALNAC1 (ST6 N-acetylgalactosaminide alpha-2,6-sialyltransferase 1)
- TFF1 (trefoil factor 1)
- TFF2 (trefoil factor 2)
- TFF3 (trefoil factor 3)
- TJP3 (tight junction protein 3)
- TMC4 (transmembrane channel like 4)
- TMC5 (transmembrane channel like 5)
- TMEM125 (transmembrane protein 125)
- TMEM184A (transmembrane protein 184A)
- TMEM45B (transmembrane protein 45B)
- TMPRSS2 (transmembrane serine protease 2)
- TMPRSS4 (transmembrane serine protease 4)
- TRIM31 (tripartite motif containing 31)
- TSPAN1 (tetraspanin 1)
- TSPAN8 (tetraspanin 8)
- TTC39A (tetratricopeptide repeat domain 39A)
- ZG16B (zymogen granule protein 16B)
